Disease: sideroblastic anemia
Species: Caenorhabditis elegans
Database: Alliance of Genome Resources disease annotations
Description: A microcytic anemia where the bone marrow produces ringed sideroblasts rather than healthy red blood cells (erythrocytes).
Identifier: DOID:8955
Synonyms: hypochromic anemia with iron loading; sideroblastic anemias
Parent terms: is a microcytic anemia; is a aplastic anemia; is a Refractory Anemia
Child terms with annotated genes: X-linked sideroblastic anemia with ataxia (1); autosomal dominant sideroblastic anemia 4 (1); sideroblastic anemia 5 (1); myopathy, lactic acidosis, and sideroblastic anemia (2); sideroblastic anemia with B-cell immunodeficiency, periodic fevers, and developmental delay (1); autosomal recessive pyridoxine-refractory sideroblastic anemia 3 (1)
Evidence codes: IEA electronic annotation

Associated genes (4):
- hpo-31 (CCA tRNA nucleotidyltransferase 1, mitochondrial): implicated via orthology, IEA based on CCA1 (Sce)
- abtm-1 (ABC transmembrane type-1 domain-containing protein;Iron-sulfur clusters transporter ABCB7, mitochondrial): marker via orthology, IEA based on ABCB7 (Hsa)
- lars-2 (leucine--tRNA ligase): implicated via orthology, IEA based on LARS2 (Hsa)
- crt-1 (Calreticulin): implicated via orthology, IEA based on CALR (Hsa)

Further genes annotated to more specific terms (5):
- glrx-5 (Glutaredoxin-related protein 5, mitochondrial)
- pus-1 (Pseudouridylate synthase 1 homolog;tRNA pseudouridine synthase)
- dnj-15 (J domain-containing protein)
- hsp-6 (Heat shock protein hsp-6)
- yars-2 (Tyrosine--tRNA ligase)
